PCDHB4 (Homo sapiens): relations recorded in curated interaction databases

PCDHB4 interacts with PCDHB3 (BioGRID) [PMID 33961781]; PCDHB6 (BioGRID) [PMID 33961781].